cardioblast differentiation
Gallus gallus, Gene Ontology annotations

The process in which a relatively unspecialized mesodermal cell acquires the specialized structural and/or functional features of a cardioblast. A cardioblast is a cardiac precursor cell. It is a cell that has been committed to a cardiac fate, but will undergo more cell division rather than terminally differentiating.

Identifier: GO:0010002
Synonyms: cardiac precursor cell differentiation; cardioblast cell differentiation
Parent terms: is a cardiocyte differentiation; is a stem cell differentiation
Child terms with annotated genes: cardiac muscle cell myoblast differentiation (9)
Aspect: biological process
Evidence codes: IEA electronic annotation; ISA sequence alignment; ISS sequence or structural similarity

Genes annotated directly (1):
- TGFB2 (transforming growth factor beta 2): involved in, ISS; IEA; ISA PMID:10401723

Further genes annotated to more specific terms (9):
GREM1 MYOCD NOTCH1 NRG1 RBPJ REST SRF TBX2 TBXT
